mature renal corpuscle
Mus musculus, Alliance of Genome Resources curated wild-type expression

Identifier: EMAPA:28236
Parent terms: part of renal cortex; part of mature nephron
Child terms with annotated genes: glomerular tuft (283); Bowman's capsule of mature renal corpuscle (40); afferent arteriole of mature renal corpuscle (11); efferent arteriole of mature renal corpuscle (9); extraglomerular mesangium (6)
Aspect: anatomical structure

Genes expressed here (85):
- Abr (active BCR-related gene): (TS28, RNA in situ)
- Actc1 (actin, alpha, cardiac muscle 1): (TS26, RNA in situ)
- Adamts1 (ADAM metallopeptidase with thrombospondin type 1 motif 1): (TS26, RNA in situ)
- Adcy1 (adenylate cyclase 1): (TS26, RNA in situ)
- Adgrg1 (adhesion G protein-coupled receptor G1): (TS28, RNA in situ)
- App (amyloid beta precursor protein): (TS26, RNA in situ)
- Arhgap24 (Rho GTPase activating protein 24): (TS28, RNA in situ); (TS26, RNA in situ)
- Atp6v1e1 (ATPase, H+ transporting, lysosomal V1 subunit E1): (TS26, RNA in situ)
- Ca2 (carbonic anhydrase 2): (TS26, RNA in situ); (TS28, RNA in situ)
- Calm2 (calmodulin 2): (TS28, RNA in situ); (TS26, RNA in situ)
- Cd2ap (CD2-associated protein): (TS26, RNA in situ)
- Cd55b (CD55 molecule, decay accelerating factor for complement B): (TS26, RNA in situ)
- Cd83 (CD83 antigen): (TS28, RNA in situ)
- Cdc14a (CDC14 cell division cycle 14A): (TS26, RNA in situ)
- Cdh4 (cadherin 4): (TS27, RNA in situ)
- Cdkn1c (cyclin dependent kinase inhibitor 1C): (TS28, RNA in situ); (TS26, RNA in situ)
- Celsr1 (cadherin, EGF LAG seven-pass G-type receptor 1): (TS26, immunohistochemistry) PMID:20843830
- Chrnb2 (cholinergic receptor nicotinic beta 2 subunit): (TS28, RNA in situ); (TS26, RNA in situ)
- Cldn1 (claudin 1): (TS26, RNA in situ)
- Cldn2 (claudin 2): (TS26, RNA in situ)
- Cldn6 (claudin 6): (TS28, RNA in situ)
- Clic5 (chloride intracellular channel 5): (TS28, RNA in situ)
- Col18a1 (collagen, type XVIII, alpha 1): (TS28, RNA in situ)
- Col4a1 (collagen, type IV, alpha 1): (TS26, RNA in situ)
- Csnk1a1 (casein kinase 1, alpha 1): (TS26, RNA in situ)
- Cxcl12 (C-X-C motif chemokine ligand 12): (TS26, RNA in situ)
- Dkk2 (dickkopf WNT signaling pathway inhibitor 2): (TS26, RNA in situ)
- Eci2 (enoyl-Coenzyme A delta isomerase 2): (TS26, RNA in situ)
- Efnb1 (ephrin B1): (TS26, RNA in situ); (TS28, RNA in situ)
- Fgfbp1 (fibroblast growth factor binding protein 1): (TS28, RNA in situ)
- Fhod1 (formin homology 2 domain containing 1): (TS28, RNA in situ)
- Foxd1 (forkhead box D1): (TS27, RNA in situ)
- Fyn (Fyn proto-oncogene, Src family tyrosine kinase): (TS26, RNA in situ)
- Gas1 (growth arrest specific 1): (TS26, RNA in situ)
- Gsn (gelsolin): (TS26, RNA in situ); (TS28, RNA in situ)
- Gstm2 (glutathione S-transferase, mu 2): (TS28, RNA in situ)
- H2-T11-ps (histocompatibility 2, T region locus 11, pseudogene): (TS25, RNA in situ)
- Hectd1 (HECT domain E3 ubiquitin protein ligase 1): (TS28, knock-in reporter) PMID:31301385
- Hhex (hematopoietically expressed homeobox): (TS28, RNA in situ)
- Inpp4a (inositol polyphosphate-4-phosphatase, type I): (TS26, RNA in situ)
- Itga3 (integrin alpha 3): (TS28, RNA in situ); (TS26, RNA in situ)
- Itga7 (integrin alpha 7): (TS28, RNA in situ)
- Kank1 (KN motif and ankyrin repeat domains 1): (TS26, RNA in situ)
- Kremen1 (kringle containing transmembrane protein 1): (TS26, RNA in situ)
- Krt7 (keratin 7): (TS26, RNA in situ)
- Lama5 (laminin, alpha 5): (TS26, RNA in situ)
- Lamb1 (laminin B1): (TS28, RNA in situ)
- Lamc1 (laminin, gamma 1): (TS26, RNA in situ)
- Lrp2 (low density lipoprotein receptor-related protein 2): (TS26, RNA in situ)
- Lrrn2 (leucine rich repeat protein 2, neuronal): (TS26, RNA in situ)
- Mapt (microtubule-associated protein tau): (TS26, RNA in situ); (TS28, RNA in situ)
- Mpp3 (membrane protein, palmitoylated 3 (MAGUK p55 subfamily member 3)): (TS28, RNA in situ)
- Mtcl1 (microtubule crosslinking factor 1): (TS26, RNA in situ); (TS28, RNA in situ)
- Nes (nestin): (TS26, RNA in situ); (TS28, RNA in situ)
- Nphs1 (nephrosis 1, nephrin): (TS28, RNA in situ); (TS26, RNA in situ)
- Nphs2 (nephrosis 2, podocin): (TS26, RNA in situ); (TS28, RNA in situ)
- Npy (neuropeptide Y): (TS27, RNA in situ)
- Optn (optineurin): (TS28, RNA in situ); (TS26, RNA in situ)
- P3h2 (prolyl 3-hydroxylase 2): (TS26, RNA in situ)
- Parva (parvin, alpha): (TS28, RNA in situ)
- Podxl (podocalyxin-like): (TS28, RNA in situ); (TS26, RNA in situ)
- Prodh2 (proline dehydrogenase (oxidase) 2): (TS26, RNA in situ)
- Ptch1 (patched 1): (TS27, RNA in situ); (TS28, RNA in situ)
- Ren1 (renin 1 structural): (TS28, RNA in situ); (TS26, RNA in situ)
- Rora (RAR-related orphan receptor alpha): (TS26, RNA in situ)
- Scrib (scribbled planar cell polarity): (TS26, immunohistochemistry) PMID:20843830
- Sfi1 (Sfi1 homolog, spindle assembly associated (yeast)): (TS26, RNA in situ); (TS28, RNA in situ)
- Slc12a2 (solute carrier family 12, member 2): (TS26, RNA in situ)
- Slc17a3 (solute carrier family 17 (sodium phosphate), member 3): (TS28, RNA in situ)
- Slc25a5 (solute carrier family 25 (mitochondrial carrier, adenine nucleotide translocator), member 5): (TS28, RNA in situ)
- Slc31a2 (solute carrier family 31, member 2): (TS26, RNA in situ)
- Slit2 (slit guidance ligand 2): (TS26, RNA in situ)
- Stac2 (SH3 and cysteine rich domain 2): (TS26, RNA in situ)
- Synpo (synaptopodin): (TS28, RNA in situ)
- Tdrd5 (tudor domain containing 5): (TS28, RNA in situ)
- Tjp1 (tight junction protein 1): (TS28, RNA in situ); (TS26, RNA in situ)
- Tle4 (transducin-like enhancer of split 4): (TS26, RNA in situ)
- Tmod3 (tropomodulin 3): (TS26, RNA in situ)
- Trib2 (tribbles pseudokinase 2): (TS26, RNA in situ)
- Trp53bp2 (transformation related protein 53 binding protein 2): (TS28, RNA in situ); (TS26, RNA in situ)
- Tsc22d1 (TSC22 domain family, member 1): (TS28, RNA in situ); (TS26, RNA in situ)
- Ttr (transthyretin): (TS28, RNA in situ)
- Vegfa (vascular endothelial growth factor A): (TS28, RNA in situ); (TS26, RNA in situ)
- Vim (vimentin): (TS26, RNA in situ); (TS28, RNA in situ)
- Wt1 (WT1 transcription factor): (TS28, RNA in situ); (TS27, RNA in situ)

Further genes annotated to more specific terms (227):
Abcf1 Acvrl1 Adam21 Adamts4 Adamts5 Adgre5 Adgrg6 Adgrl4 Adipor2 Agrn Agtr1a Akr1b7 Akt1 Als2 Amph Angpt1 Aqp1 Ar Arl5a Arvcf Atoh8 Atp8a1 Axl B3galt2 Bad
Baiap2 Basp1 Bmp7 Brk1 Casp12 Casp3 Ccdc198 Ccn2 Cd248 Cd34 Cd59a Cd59b Cdkn2a Celsr2 Chst3 Cited2 Cldn3 Col4a2 Col4a3 Col4a4 Col4a5 Col7a1 Cpt1c Crim1 Crip2
Cspg4 Dag1 Dcdc2a Ddn Depp1 Des Dgkq Dip2a Dixdc1 Dll4 Dstyk Eda2r Efemp2 Efnb2 Egfl7 Emcn Enpp2 Epas1 Erg Esrra Extl3 F3 Farp1 Fbxo11 Fga
Fgb Fgfr1 Fgfr2 Fgg Foxc2 Frzb Fxyd2 Fzd1 Fzd8 Gabbr1 Gata3 Gdnf Gfra1 Gfra2 Gfra3 Gpx2 Gpx3 Grb7 Grik5 Grk5 Gsk3b Gsx1 Hint1 Hmga1 Hmgn2
Hmox1 Hmox2 Hnf4g Hopx Hspg2 Igf1r Igfbp5 Itga8 Itgb1 Jag1 Kdr Kirrel1 Kirrel3 Lama1 Lama2 Lamc3 Lats2 Lgals9 Limk1 Lmbr1l Lmcd1 Lmo7 Loxl2 Lrrk2 Lsr
Lyve1 Macrod2 Mafb Map7 Mapk1 Mapk3 Mapkapk2 Mmp14 Mmp2 Mrc2 Mtmr2 Mtor Mtss1 Mxd4 Myh11 Ncam1 Neurod4 Nid1 Notch1 Notch2 Npnt Nr3c1 Nrtn Ntn4 Ostf1
Pacsin2 Pald1 Pcdh1 Pcdh15 Pcdh9 Pcna Pcp4 Pde11a Pdgfrb Pecam1 Pi15 Pkd1 Pkd2 Plat Plekha5 Plod2 Plxnb1 Plxnb2 Pou4f2 Ppard Ppm1f Ppm1g Prkd1 Psap Ptger2
Ptger4 Ptp4a3 Ptpn1 Ptpn11 Ptpn12 Ptpn13 Ptpro Rasip1 Rela Retreg1 Rgs4 Rhpn1 Sall1 Sat1 Scara5 Sco1 Scpep1 Sdk1 Sdk2 Sema3g Sema5a Sema6c Serpinh1 Sfrp2 Slc17a5
Slc40a1 Slc9a6 Smarcad1 Smoc2 Sox11 Sox18 Sparc Spry4 Stc1 Stx2 Stxbp2 Tcf21 Tek Terf2 Tgfbr1 Thbd Tmem47 Tnfaip2 Traf7 Trp53 Ube2k Usp40 Vangl2 Vwf Wnk1
Wwtr1 Zbtb7a
